# ARID3A (AT-rich interaction domain 3A)

Organism: Homo sapiens
Source: TFLink, small-scale evidence

Targets (6):
- CDC6 (cell division cycle 6): chromatin immunoprecipitation assay, inferred by curator [ReMap, TRRUST]; PMID 29126285, 29087512, 23659165
- PML (PML nuclear body scaffold): inferred by curator [TRRUST]; PMID 29087512, 22010578
- CR2 (complement C3d receptor 2): inferred by curator [TRRUST]; PMID 19487031, 29087512
- RBL1 (RB transcriptional corepressor like 1): chromatin immunoprecipitation assay, inferred by curator [GTRD, ReMap, TRRUST]; PMID 29126285, 29087512, 23659165, 27924024
- CDK1 (cyclin dependent kinase 1): chromatin immunoprecipitation assay, inferred by curator [ReMap, TRRUST]; PMID 29126285, 29087512, 23659165
- E2F1 (E2F transcription factor 1): inferred by curator [TRRUST]; PMID 29087512, 23659165
